Hb Bart's hydrops fetalis
Homo sapiens, GenCC gene-disease validity submissions

Identifier: MONDO:0015579

Genes (2):
- HBA1 (hemoglobin subunit alpha 1): supportive (autosomal recessive, Orphanet)
- HBA2 (hemoglobin subunit alpha 2): supportive (autosomal recessive, Orphanet)
